Set: Telogen Maintenance in Androgenic Alopecia
Species: Homo sapiens
Database: Enrichr library Elsevier Pathway Collection
Set type: genes taking part in a curated pathway
Resource: http://www.transgene.ru/disease-pathways/

Genes (23):
BMP4, BMPR1A, BMPR2, CD200, CD34, CREB1, CTNNB1, DKK1, DLL1, FGF10, FGF18, FGF7, ITGA6, LEF1, MYC, NOG, NOTCH1, PDGFA, RUNX2, SFRP4, SMAD1, SP7, WNT10B
